# histone H3K9me2/3 reader activity

Organism: Danio rerio
Source: Gene Ontology annotations
Aspect: molecular function
Evidence codes: IBA biological aspect of ancestor; ISS sequence or structural similarity

A histone reader that recognizes a histone H3 trimethylated at lysine 9. In some organisms, there is only H3K9me2, not H3K9me3, but this modification is recognized by homologous readers.

Genes annotated directly (5):
- cdyl (chromodomain Y like): enables, IBA
- hdgfl2 (HDGF like 2): enables, IBA
- setdb1a (SET domain bifurcated histone lysine methyltransferase 1a): enables, ISS
- setdb1b (SET domain bifurcated histone lysine methyltransferase 1b): enables, ISS
- uhrf1 (ubiquitin-like with PHD and ring finger domains 1): enables, ISS

Identifier: GO:0062072
Parent terms: is a histone H3 reader activity
